# Congenital microcephaly-severe encephalopathy-progressive cerebral atrophy syndrome

Organism: Homo sapiens
Source: Orphanet rare diseases and associated genes

A rare, genetic, neurometabolic disorder characterized by severe, progressive microcephaly, severe to profound global development delay, intellectual disability, seizures (typically tonic and/or myoclonic and frequently intractable), hyperekplexia, and axial hypotonia with appendicular spasticity, as well as hyperreflexia, dyskinetic quadriplegia, and abnormal brain morphology (cerebral atrophy with variable additional features including ventriculomeglay, pons and/or cerebellar hypoplasia, simplified gyral pattern and delayed myelination). Cortical blindness, feeding difficulties and respiratory insufficiency may also be associated.

Associated genes (1):
- ASNS (asparagine synthetase (glutamine-hydrolyzing)): disease-causing germline mutation(s) (loss of function), PMID:24139043

Identifier: ORPHA:391376
Parent terms: is a Disorder of asparagine metabolism; is a Neurometabolic disease
